Disease: Parkinson's disease 1
Species: Rattus norvegicus
Database: Rat Genome Database disease ontology annotations
Description: A late onset Parkinson's disease that has material basis in mutation in the SNCA gene, which encodes alpha-synuclein, on chromosome 4q22.1.
Identifier: DOID:0060367
Synonyms: atypical Parkinson's disease; atypical Parkinson disease; autosomal dominant Parkinson's disease; autosomal dominant Parkinson's disease 1; autosomal dominant Parkinson's disease 1, Lewy body; autosomal dominant Parkinson disease
Parent terms: is a autosomal dominant disease; is a late onset Parkinson's disease
Evidence codes: ISO sequence orthology; ISS sequence or structural similarity

Genes annotated directly (1):
- Snca (synuclein alpha): ISO from OMIM; ISO from ClinVar PMID:10482268; ISS from MouseDO
